Gene set: germ-line cyst formation (GO:0048134)
Species: Drosophila melanogaster
Database: FlyEnrichr library GO Biological Process GeneRIF Predicted zscore
Set type: genes predicted for the term from their co-expression with genes already linked to it

Genes (15):
- Ge-1 (Ge-1)
- Ino80 (INO80 complex subunit)
- Kdm2 (Lysine demethylase 2)
- kuz (kuzbanian)
- Lam (Lamin)
- mei-41 (meiotic 41)
- Nup98-96 (Nucleoporin 98-96kD)
- pds5 (precocious dissociation of sisters 5)
- rod (rough deal)
- SMC1 (Structural maintenance of chromosomes 1)
- Spc105R (Spc105-related)
- Src42A (Src oncogene at 42A)
- Sym (Symplekin)
- Uba1 (Ubiquitin activating enzyme 1)
- Vang (Van Gogh)
